GO term: cellular response to acidic pH
Species: Xenopus laevis
Database: Gene Ontology annotations
Description: Any process that results in a change in state or activity of a cell (in terms of movement, secretion, enzyme production, gene expression, etc.) as a result of a pH stimulus with pH < 7. pH is a measure of the acidity or basicity of an aqueous solution.
Identifier: GO:0071468
Parent terms: is a response to acidic pH; is a cellular response to pH
Aspect: biological process
Evidence codes: IEA electronic annotation

Genes annotated directly (2):
- gpr4.L (G protein-coupled receptor 4 L homeolog): acts upstream of or within, IEA
- gpr4.S (G protein-coupled receptor 4 S homeolog): acts upstream of or within, IEA
